# TTK

Organism: Homo sapiens
Source: Enrichr library BioPlex 2017
Set type: proteins that physically interact with the named protein or belong to its complex
Resource: http://bioplex.hms.harvard.edu/

Genes (14):
SLC39A9, GRPR, LPAR4, FAM174A, APLNR, MAS1, IL13RA2, C5AR2, CHRM4, LAMP2, SLC18A1, GLMP, NPY2R, SLC2A12
